# mitochondrial respiratory chain complex II assembly (GO:0034553)

Organism: Mus musculus
Source: miEAA, GO Annotations indirect mature

microRNAs (3):
mmu-miR-425-5p mmu-miR-340-5p mmu-let-7b-5p
